phosphate ion export across plasma membrane
Danio rerio, Gene Ontology annotations

The directed movement of phosphate ions (Pi) from inside of a cell, across the plasma membrane and into the extracellular region.

Identifier: GO:0180029
Parent terms: is a phosphate ion transmembrane transport; is a export across plasma membrane
Aspect: biological process
Evidence codes: IBA biological aspect of ancestor

Genes annotated directly (1):
- xpr1b (xenotropic and polytropic retrovirus receptor 1b): involved in, IBA
